# CA4

Organism: Caenorhabditis elegans
Source: Alliance of Genome Resources curated wild-type expression

Male specific neuron, innervates dorsal muscles

Genes expressed here (3):
- cho-1 (High-affinity choline transporter 1): (Nematoda Life Stage, in situ reporter) PMID:26705699
- ida-1 (Receptor-type tyrosine-protein phosphatase-like ida-1): (Nematoda Life Stage, in situ reporter) PMID:11086294
- unc-17 (Vesicular acetylcholine transporter unc-17): (Nematoda Life Stage, in situ reporter) PMID:26705699

Identifier: WBbt:0003806
Parent terms: is a serotonergic neuron; is a CA neuron
